mmu-miR-3105-5p
Mus musculus, Enrichr library miRTarBase 2017

Set type: experimentally supported targets of a microRNA
Resource: http://mirtarbase.mbc.nctu.edu.tw/

Genes (10):
Plaat3, Atg5, Clns1a, Cst3, Slc15a1, Ptp4a3, Phlpp2, Xpo7, Kcnc1, Nup214
